taurine transmembrane transport
Pseudomonas aeruginosa PAO1, Gene Ontology annotations

The directed movement of taurine into, out of or within a cell, or between cells, by means of some agent such as a transporter or pore.

Identifier: GO:0015734
Parent terms: is a alkanesulfonate transmembrane transport; is a nitrogen compound transport
Aspect: biological process
Evidence codes: IEA electronic annotation

Genes annotated directly (1):
- PA3937 (taurine ABC transporter ATP-binding protein): involved in, IEA
